Schistosoma Purine nucleoside phosphorylase (sch PNP)
Therapeutic Target Database, clinical trial target

Gene: sch PNP
Synonyms: sch Purine nucleoside phosphorylase; sch Inosine-guanosine phosphorylase
EC number: EC 2.4.2.1
Function: The purine nucleoside phosphorylases catalyze the phosphorolytic breakdown of the N-glycosidic bond in the beta-(deoxy)ribonucleoside molecules, with the formation of the corresponding free purine bases and pentose-1-phosphate.

Drugs by highest clinical status
Phase 1: FP-253-GDEPT (modulator)
